TIM23 mitochondrial import inner membrane translocase complex
Saccharomyces cerevisiae S288C, Gene Ontology annotations

The protein transport machinery of the mitochondrial inner membrane that typically transports proteins that possess a matrix-targeting N-terminal presequence. The TIM23 complex contains three essential Tim proteins: Tim17 and Tim23 are thought to build a preprotein translocation channel while Tim44 interacts transiently with the matrix heat-shock protein Hsp70 to form an ATP-driven import motor.

Identifier: GO:0005744
Synonyms: mitochondrial inner membrane pre-sequence translocase complex; mitochondrial inner membrane presequence translocase complex; Tim23 complex
Parent terms: is a inner mitochondrial membrane protein complex
Child terms with annotated genes: PAM complex, Tim23 associated import motor (7)
Aspect: cellular component
Evidence codes: IBA biological aspect of ancestor; IDA direct assay; IEA electronic annotation; IPI physical interaction; NAS non-traceable author statement

Genes annotated directly (11):
- MGE1 (mitochondrial nucleotide exchange factor MGE1): part of, NAS PMID:16107694
- MGR2 (Mgr2p): part of, NAS PMID:16107694; IPI with TIM21 PMID:22613836; IDA PMID:37344598; IBA
- PAM16 (import motor complex subunit PAM16): part of, IDA PMID:14981506; NAS PMID:16107694; IEA
- PAM17 (Pam17p): part of, NAS PMID:16107694
- PAM18 (Pam18p): part of, IDA PMID:14517234; NAS PMID:16107694
- SSC1 (Hsp70 family ATPase SSC1): part of, NAS PMID:16107694
- TIM17 (protein transporter TIM17): part of, IDA PMID:15618217; NAS PMID:16107694; IDA PMID:37344598; IPI with TIM23 PMID:7600576; 2 more
- TIM21 (Tim21p): part of, IDA PMID:15797382; IDA PMID:15878866; NAS PMID:16107694; IEA; 1 more
- TIM23 (protein transporter TIM23): part of, NAS PMID:16107694; IDA PMID:37344598; IPI with TIM17 PMID:7600576; IEA; 1 more
- TIM44 (protein translocase subunit TIM44): part of, NAS PMID:16107694; IDA PMID:18426906
- TIM50 (protein translocase subunit TIM50): part of, IDA PMID:12437924; IDA PMID:12437925; NAS PMID:16107694; IDA PMID:22065641; 1 more

Further genes annotated to more specific terms (1):
- MDJ2 (Mdj2p)
